Gene list: interstitial nucleus of Cajal, right
Species: Homo sapiens
Database: Harmonizome dataset Allen Brain Atlas Adult Human Brain Tissue Gene Expression Profiles
Set type: tissue
Association: gene-tissue associations by differential expression of gene across tissues
Measurement: gene expression by microarray

High expression (1641):
FBXO43, JAK3, ZNF367, SPMIP10, MRPL46, OR6X1, TMEM89, NEU3, SMCP, TPO, FGF8, TRIM40, AQP8, KRTAP12-3, PHF23, LINC02877, TM6SF2, ARHGEF11, ASB10, CPTP, SLC35G5, FOXI3, CXCL17, CGB2, OR1D2,
LOC727916, MYBL2, KRTAP13-4, ISCA1, CIMAP1C, FERD3L, GFI1B, ENDOG, INSIG2, CDX1, CLDN19, OR10G2, CMTM2, GGT2P, MYO15B, UTP15, KLK9, SIRPD, NKX1-2, OR7A10, AMIGO3, LOC100287852, SLC6A10P, PDHX, WDR37,
IQCF2, TSHB, ZFYVE19, MUC12, PI15, SPRY4, URAD, IVL, LINC00626, SEMA4B, HMGCS2, SOFU1, PHETA2, TAL1, BUD13, GPR156, ISCU, SIGLEC6, KIRREL3-AS3, LINC00957, KIF20A, DENND4B, LHFPL5, OR11H4, PCDHGA7,
PRB3, KLK14, EPS8L1, LCE3E, ZNF205, SYCE1L, RALB, KIF12, SPRR2E, OR4F3, SLCO6A1, DNAJC11, C11ORF48, CCDC9, ZFPM1, LINC03042, NDUFB1, CSF3R, CYP11B1, TAF6L, FURIN, SCGB2A2, TAS2R1, FGFR4, TTLL8,
SLC46A3, TMEM239, MBD3L3, FAM110D, SC5D, OR10H5, ERN2, KRT78, MC5R, WFDC5, APOA1, OR5AP2, PCDHB19P, SNAI1, MIR205HG, LOC339352, GNL2, RELT, ZNF707, OR8H2, GAS6, FPR1, LYPD3, KRTAP12-4, VMP1,
KRT222, MGC34800, GABRR1, UPK3A, OR11A1, WDR93, SLC25A40, KCTD9, HEXIM1, UBE2DNL, ZBTB49, CXCR5, SLC6A19, CD300C, SLC12A6, ADAMTSL4-AS1, MAFG-AS1, NDUFS5P2, PERM1, RSPH6A, PLA2G10, EIF5AL1, G0S2, SRP68, DUSP8P1,
SMURF1, KRTAP2-1, SLC5A10, GPR45, DKFZP434F142, CAMP, DUSP15, PLEKHB2, MYBPC3, UQCRHP2, MRPL42, DKKL1, MON1B, LINC01002, ZMAT3, MMP11, ILRUN, FGF7P6, CABP5, LINC00608, ZFP41, POM121L12, SHH, OR1F2P, FITM1,
ACKR5, PEAR1, LINC00304, TBKBP1, UCN2, EXOC3L2, AKT1S1, ACTBL2, TEX56P, SIK1, NR6A1, TMEM252, DNASE1, CHCHD3, LIN52, LOC494141, ZNF284, TMEM175, CHRNG, TNXB, LDHAL6A, TNFRSF8, HOXB-AS3, PTMS, SDK2,
SLAMF9, LINC01548, TMPRSS7, PAX7, SLC25A28, TRIM42, LOC100132249, ADAM7, ACSM2A, ZSWIM4, TMEM191B, ZBTB26, NATD1, LCE3A, SNX33, CSH1, VPREB3, GPR119, GDAP1, CH25H, HOXB9, FAM187B, AUH, CDCA3, MMP7,
DEPDC1B, IFITM5, OLR1, GIPR, PTGIR, UTF1, LOC100131582, YIPF2, KRT3, TEX44, PRR21, GPR150, UBOX5, TNFRSF12A, LINC00482, CLEC12A, SLC22A25, FAM225A, DEFB104A, LOC100128364, APOA4, FOXE1, PFN1P2, ENGASE, GJB3,
ACTL7A, PROM2, MUC2, IGF2-AS, PRF1, TANGO6, OR51S1, APOBEC3B, CCL21, FLJ36848, DNAJB1, OR2Y1, CDK3, LINC00687, MGC27345, KRTAP23-1, OR3A1, PRSS58, NYX, TLR10, PPBPP1, EVA1B, UGT2B10, NDUFB4, NPY4R,
C3orf22, ESRRB, KRTAP4-12, PRG3, IGKV1D-8, VSIG2, CCDC85B, PIGC, FGF4, SLC39A13, CCDC70, PRR34, BAG1, KCNJ4, HHIPL2, TMEM33, OR10G8, FNDC11, AQP2, TAAR5, AMN, SLC34A3, NDUFA9, ZNF765, PP14571,
NR0B1, HNF1B, CCT8L2, VARS1, RRM2, FLJ13224, NXNL1, PCDH9, PAGE1, LINC02897, SPSB4, INHBE, MEFV, MAP1S, IGFL2, CLDN16, FAM201A, IL1B, NOL6, NR4A1, MUL1, LOC648987, BAAT, ANKRD65, ZNF703,
SCRT2, SDHD, SCGB1A1, OR2H1, KLHL33, LINC00315, PLAAT5, VPS9D1, FRMD1, ADAT3, CASP8, GGT3P, PRSS42P, OR2M7, MAGEA10, CCDC187, HMHB1, TPSG1, STYXL2, FBXL14, ZNF746, FCHSD1, BSND, OR5L2, KLB,
UFSP1, TMEM82, EGF, PRKACG, MAD2L1BP, ZDHHC8, OR14C36, NAALADL2, DLL4, ADAM6, RETNLB, FOSB, IAPP, LINC02870, PATE3, LIG1, HCN3, RNF207, CDKN2A-AS1, ALDH5A1, ITPRIP, KRTAP5-7, TRAPPC14, CLCA1, LGALS14,
APBB2, SV2A, GLMP, HAR1A, ITIH1, PTPN6, SUCLA2, SERPINB9P1, NFAM1, BCORP1, GDNF, ALDOA, KRTAP19-8, LOC643438, CPA5, TRIM69, SBK1, SERPINB2, IER3, SPATA2L, GSTT2, DPEP3, EPM2A, ALOX15, CDR1,
C3AR1, ARK2N, OR6N2, LGALS13, CLEC1A, ARSF, ADARB2-AS1, OR10H2, TMEM277P, TMPRSS6, HYPK, ASCL5, TRIM29, KRTAP10-9, AGBL2, LY6G6C, FUT3, GBP4, ALDH3B2, CYP2W1, GAS8-AS1, KCTD9P6, DEFB118, ALPG, SIGLEC14,
TNK2, GP9, CKAP4, WDTC1, LOC113230, PRRX2, CIMIP7, OR5B21, HOXD9, OSMR, LOC728470, LOC439951, AURKA, SPATA32, NPW, ACP3, SMTNL1, GREM2, WASH7P, ARHGEF5, SETSIP, MSI1, TMEM183A, HMX3, NKX2-5,
PEDS1-UBE2V1, AQP10, SLC7A6, MYG1, SLC52A3, FGFBP1, ZNF775, CEBPA-DT, LOC100287728, MRPL21, GPR12, LOC100129104, CD37, EVX1, OR4D2, FOXF1, MAFK, APOL1, SLFNL1, C9orf163, INSIG1, OR2B11, METTL25B, PRSS57, COLEC10,
TNP2, ZSCAN5A, KRTAP2-3, XCR1, PLBD2, KRT15, SLC2A3, NCF4, BTBD18, LOC148709, TMPRSS2, FBXO48, KRTAP2-4, THBD, MBD2, ATP5F1EP2, SMIM22, EGR1, SLC37A4, KRTAP4-1, LOC100418883, CHST13, IGFL3, SP7, SLC22A23,
C20orf144, LOC440173, AQP7P1, ACTG1P4, CD300LB, SLC18A1, LILRA6, ASB16, LOC440570, SEMG1, SIGLEC17P, ACOT7, BHLHE23, HNF1A-AS1, IRF8, APOLD1, PI4K2A, MACC1, HELZ, PPID, CD3E, SPRR1B, PRKAR1A, IL9R, TMEM151B,
CACNA1F, PRKAA1, OR10C1, ANKRD33, CCDC69, CTU1, SLC35A4, LOC284009, SP100, GCGR, THUMPD3, FSCB, OGDH, P2RY4, E2F1, GDF11, EHMT1, KREMEN2, DNAJC22, PRR13P3, CAVIN2, CIB3, PROKR1, TIMM8A, C2CD4A,
LOC100129455, AJAP1, LINC01588, ZNF580, CILP2, USP17L25, LOC154761, NPC1L1, WHRN, STK24, LOC401127, ZBTB7C-AS2, LRRC41, PLAC8, EIF4E1B, EOLA1-DT, RAB42, LOC729222, SCARF1, ATP6V0E2, CR2, PTF1A, LOC100129434, GKN1, ARHGAP27P1,
CALHM3, KMT2D, LPAR5, ZC3H13, NPPC, ICAM4, PIGW, CFAP65, CHCHD4, ZNF263, SPEM1, EBP, CSF1, TRPV6, RABGEF1, TMPRSS12, OR13A1, FAM47C, BEST2, GABRP, ASAH2, KCNJ15, FBXL19, RPP38-DT, HNF1A,
SERTAD1, BCL6B, MYH14, KRTAP3-1, PRR25, MAPT-AS1, TAAR8, CT47A11, BORCS8-MEF2B, LACTBL1, SPEF1, CYCS, NQO2, HTR6, MUC6, ST3GAL5, GPHA2, DYTN, SPACA1, NDUFA5, GAL3ST1, LYZL6, APEX2, SHANK2-AS3, NEK8,
SHD, SRP14P1, DDX18, FAM219A, BEND6, OPN4, IGLON5, OR8H3, EMC3, LPO, EVPL, TRIM64EP, CLDN14, SPATA31J1, SLC71A1, GML, LMO7DN, OR51A7, RNF128, GPX5, TBC1D27P, DTNBP1, SULT4A1, NKX2-2, HSPA6,
CYP4B1, SHROOM1, CTBP1-DT, ZNF132, VSIG10L, TMEM179, ACKR4, LOC391334, ITGAD, PTPN22, FAM178B, LCE2D, DNAJC27, ATAD3C, PRDM11, SMC2, HBBP1, RGS13, TLR5, ESRRG, LIMS2, PPTC7, ATP5PB, ZMIZ1, SLC25A47,
MYOD1, FUT6, ANKRD34B, LOC401010, MAFA, CEACAM20, KIAA1958, INA, SPANXN2, MNMIP1, LCN9, KRTAP10-2, CPA3, PADI4, KISS1R, FAM174C, GALR3, TTLL9, HELZ2, C22orf46P, MYL11, LOC286359, VGF, CCL22, NMRAL1,
KRT86, TM6SF1, GRM2, GAD2, AFG3L2, PDE6G, TAS2R39, KLK3, NPAP1, CES1, ARSI, FOXD2, PSMD12, TIMCCP1, ZBTB8OSP1, HTR1B, GPR148, IGSF9, SAA1, DLX4, M6PR, MAP1LC3C, NTHL1, IGFBP6, SFXN1,
OR2A1, KIF2C, LCE6A, ETV3, GATA2, SCAF1, TNNI1, FGF3, LOC390760, CNNM2, KLHDC10, AGER, IFNA4, LOC284648, GFRAL, GH2, PES1, ATP5PDP3, PMFBP1, NOC4L, KRTAP9-8, ZAR1L, PAX9, NDOR1, VSX1,
FKBP2, GLRB, PNPO, SPCS2, PDZD8, PRM2, SSTR3, GALNT8, VESTAR, POLR1HASP, KRT81, SPINK7, LOC400553, FLT4, LOC100289290, ALOXE3, PSMD11, GLIS2, VMA12, CABP4, POLR1A, MOS, KRTAP5-10, LINC00475, RPP25L,
TBX10, KRT6C, ATF5, FABP6, TMEM95, MRPS22, ULBP1, SLC31A1, SLC17A9, PTGFRN, ASB12, IYD, PRKACA, COX8C, LOC100132977, LINC01191, MYF6, P2RY8, NDUFB10, KCNQ4, OR4X1, LGALS3BP, S1PR2, TAFA5, IGSF3,
ONECUT1, CASKIN1, QRFP, MAGEB16, UMOD, ADGRG5, TNFSF14, IDH3A, RIOK1, NEUROG1, RTN3, SIM2, FOXC2, KRT9, EXOC8, RAPSN, PSMD2, ESR1, FBXO28, LCE1E, TGIF2LY, FBN3, CNTROB, SLC5A2, CLCN6,
SERPINB9, IL17REL, AREG, TRIOBP, PSMC5, TPM3P9, TRIM35, KRTAP10-6, LALBA, FCN1, TOB2P1, IL17A, GDF5, LSR, MRPL15, LCE3B, PIK3R5, USO1, H1-7, FLJ45482, GSTA5, MDFI, OR2W5, CEP170P1, LRRC32,
INSR, TPRX1, LENEP, LINC00923, SLC23A3, SLC6A18, KRTAP4-3, SLC16A11, AURKB, RHBDF2, PIK3CB, VCY, TUT1, PGBD4, KLK10, NHERF2, LCE1A, GSTA2, ASPM, DACT3, SLC38A7, FST, SGK1, FBLIM1, LYZL1,
MADCAM1, HMGB3P30, HS3ST3A1, ASB15, FRMPD3, HABP4, HMGB3P24, KIR3DL1, ANKEF1, GPBAR1, GCM1, USP54, PRSS8, LDHB, SLC25A3, NKX2-6, RAB3IL1, NLRC5, LRRN4CL, ERICH6, ZNF503, CNFN, RCC1, HCP5, DKK4,
UCHL5, CYP1B1-AS1, TTC39B, UQCRB, UBE2H, POM121L4P, FOXB1, STAR, TOX4, TAS2R60, ARHGAP24, ZC4H2, KLF2, VSIR, ITIH3, ACAN, PNOC, CD7, HIBADH, LINC01061, NCKIPSD, GINS4, PCGF2, CISD1, DCXR,
BPIFB2, GATA6, ZNF771, PSORS1C2, PGAM1P5, SLC25A45, OR1E1, OSM, GSTT1, NUDT6, SEC62, KLHL11, F2RL3, LOC284600, MRGPRD, GAPDHS, UTS2R, PHGR1, F2RL1, ERMP1, PMPCB, RIPPLY1, ZBTB12, TATDN2, MUC1,
PDGFB, LINC01565, LHX3, PTCRA, TFF1, TARM1, IDH3B, AP5M1, ZNF550, PROP1, HNRNPUL2, KLF14, HYOU1, OR13C8, ZNF165, TEAD3, COPA, NPY6RP, SOX17, COX6C, BORCS6, TRMU, KCNG4, EDA, FLJ38576,
SPINDOC, OLIG3, TLX2, CASP2, C9orf152, SPOCK2, C1orf210, COL26A1, SLC25A2, OR8B3, ALKAL1, HDGF, HARS1, WFDC10A, LOC730101, OR2A2, RABEP2, TRNP1, AKR1B10P1, RDH16, CCT6A2P, MGC16025, ELMOD3, MUC4, LOC400099,
GDF15, GGT1, ASB16-AS1, OR2Z1, C5orf58, PRR5, TLX1, OR5C1, NKX3-1, TIMCC, ATXN1L, FAM90A27P, FAM124A, TBATA, TGFA, PRAF2, UPK2, HLA-DQB2, IL10RA, CRYBB3, KRTAP9-2, ZNF362, CASZ1, ATP13A5, TMEM72,
PAX4, HACL2, NFATC4, DNAJB7, CDC14C, CACFD1, JADE3, NAT10, OPA3, SMR3A, GJD2, SEMA6D, TCAF2, WDFY1, ORC2, RLN2, OTUD6A, RARA, CXCR1, ALKBH1, LPGAT1, ATG3, LDLRAD2, TMEM40, ALPP,
LOC284926, CELA2B, RRM2B, ACSM2B, KRT4, PSME3IP1, HTRA3, PIK3CG, C1orf159, LTA, TJP3, CLRN2, ALDH16A1, GUCA2A, H6PD, PLA2G4F, KLHL7, SPRING1, FAM186B, ZNF829, UGGT1, ANAPC13, SPRR2C, MYPOP, HLA-DRB5,
WFDC10B, NDST4, ACE, SDSL, XIRP2, PHOX2A, MOGAT3, ELMOD2, DHH, LRRC63, FOXR1, GPSM3, MGAT5, ZNF385A, KYNU, KCNK7, ERAS, SLC2A6, TCL1B, ZDHHC24, TANGO2, CLCN4, KRTAP5-9, RAB5A, UBE2O,
SMCR5, CDKN3, CD83, CACNG1, MIER2, TMEM38A, NCF1, IMMT, S100A9, HMX2, TAT, PYY, VTN, KRTAP12-1, RLN3, OR52N2, PIP5K1P1, SLC25A25, ZNF579, PACSIN2, CIMAP2, POU5F2, RUSC1-AS1, ATP1B1, UBLCP1,
ATP5MC3, GIMAP6, TEX13B, SLC4A1, SLC6A8, ISX, ZNF700, SLX9, ADM2, CHCHD2P6, KCTD20, POFUT4, CCR7, DNASE1L1, ARMC1, TMEM278, SBK2, SACM1L, TSGA10IP, HCAR3, PADI6, ASTN2, IGF1, PCK1, TRIP12,
SFMBT2, LIME1, TREML1, DIPK2B, BARX1, MAP7D2, ADA2, COL6A3, PTGDR2, GJD3, SYDE1, GK5, KRTAP20-2, ZNF846, SOBP, MKRN3, CFAP107, TCL6, MAJIN, C17orf75, HSPA1B, UNC13D, LILRP2, VDAC2, HMCN2,
GJA9, APOL5, PYY2, USP29, BTN2A3P, TAC4, RNF222, NOP16, LILRB4, SLC5A6, GAL3ST2, GPAT3, PRDM13, CAPN8, SAA2, SLC20A1, CLPS, RAB2B, PLSCR3, COX5A, IPO8, FLYWCH2, SLC30A9, UBE2V2, NDUFA6,
KRTAP10-12, FCRL2, TNMD, OR6T1, PRSS56, MTA2, CCNB2, OR6M1, XRCC3, MAP9, CD320, GJD4, SLC27A1, GPR84, FGF7, HCN2, RGS1, GLO1, ZNF808, GPER1, CXCR2P1, ACCSL, PLCXD2, DCAF12, CDV3,
APCDD1L, RTN4RL2, NDUFAB1, MRPL37, ATP5PO, ERICH1, CCL24, LPAR2, ZC3H12D, TIMM21, CEP43, SYNGR4, DLK2, CYP3A43, GPR15LG, IRF2BPL, PTGES2-DT, ENTPD7, CALML5, LOC389842, APCS, SLC6A10PB, CERK, DDX3Y, OR5A1,
LTBP2, MORF4, MRPL23, KBTBD2, LCN1, AK1, IL1R1, TACR2, TSGA13, ZNF592, NAGLU, LMBR1, RAP2C, BMF, FMO1, THAP10, SLC67A2, PMEL, AQP11, ZNF195, RUFY3, MAMSTR, TARS3, RAB6A, FKBP4,
MCAT, SP8, IFNL2, KRTAP1-3, SCTR, H1-6, OR1E2, BEST4, AVPR2, GRPEL1, GRIPAP1, SPATA18, PARP10, MYO3A, NDUFS5P7, PGF, ANO7, SMAD7, EXOC3, FOS, GSC2, WFDC12, DMKN, CD6, ETNK1,
TZMP1, POLM, UBE2NL, BLOC1S6, NDUFV1, CHRNA2, TOP1MT, GFM2, MIB2, NPHS2, NFKBIZ, PRR22, MFSD2A, DACT2, PITX3, HOXD11, LRRC8A, SNAPC3, PPT1, KAAG1, PRDM4, HORMAD1, RNF126, IZUMO1R, DMRTA1,
LOC441455, SLC25A53, LOC100129852, SPDYC, CHRNB2, PRMT9, ZNG1F, MROH6, PHLDA3, CEACAM21, AMBP, SCGB1C1, AKAP10, SLC67A1-AS, ARIH2, LMCD1, LMOD1, SLC6A16, RASGRP4, CABP7, AP3S2, MARF1, MIXL1, ARMCX3, UCN,
ZNF213, ACAT2, LRRC9, PICALM, IGDCC4, CCDC177, HHLA2, BIN1, TNFAIP8, CDK15, LMF2, LOC389199, CAPNS2, GTF2IP1, ZNF619, BLTP3A, LOC100130856, MAP1B, S100A5, GZMM, C7orf57, RPF2, CCDC134, MEX3D, C20orf141,
MYRF-AS1, ZBTB42, RHOF, FPR2, OR2A12, TMC4, BCAT1, TULP2, SLC9A2, KLK2, LRRC15, LCE4A, RAB3B, MUSK, MRPS11, LY6D, GARIN5A, CYP17A1, KRTAP10-7, CLDN23, VPREB1, COX6A1, ACTRT2, ADAMTSL1, C2CD2,
P2RX2, ZNF252P, GPR157, NKX6-1, DPEP1, NEUROG3, ZNF264, NKX2-3, ACTL10, CEP20, CSAG3, KBTBD13, VIL1, RPP25, PSMD4, INTS5, FGF7P3, CRNN, OR6K2, PRR15, OR5V1, SMAGP, SLAMF7, MMP19, KRTAP6-2,
AADACL3, CABLES2, MCM3, SBF1P1, GATA1, SYAP1, RAC3, TMEM86B, ZNF341, IGF2BP1, IFNL3, PFN1, AGXT, MXD3, LOC100128843, RNF113B, C19orf25, CDHR2, SLC46A1, HOXB13, SERPINB8, DEFB135, OR52B6, NTPCR, SLURP1,
CYP4F2, CXCL16, RBMS3, GJA4, CD46, FOXQ1, LOC442113, EIF3IP1, DYNLT5, PPARGC1A, CCDC40, STN1, SLAMF8, LY6G5C, OVOL3, ZFP36, WWP1, FUT8-AS1, PCNP, OR52R1, FKBP9P1, SACK1E, APOBEC3D, SUGT1P1, FAM238B,
CYP7A1, GPX4, PLEKHA3, MSX1, GTPBP3, NMBR, DNAJC21, TNFRSF13C, LARGE2, GGNBP1, AAK1, MEGF6, NSMCE3, TRIM51G, POTED, KCNK5, ART5, CTF1, GLYATL1P4, LOC388692, LINC02901, SMTNL2, LCE1D, TACSTD2, MANF,
IDO1, OR8B8, ZNF230, VDAC1P1, KRT13, LHX8, GPR25, B3GNT5, NTF4, PAK2, GSN, DNAJA4, CCDC86, SCGB3A2, SIGIRR, C19orf47, BMS1P4, SET, DBX1, SLC17A4, SSBP1, LINC00619, OR7C2, RP9P, FAM138F,
SOAT1, GMCL2, CD19, RCOR2, NIPA1, PARPBP, RNF214, MCHR2-AS1, EXOC3L1, MTX3, NUDT8, PSTK, KDELR1, NUDT15, UQCRQ, C6orf15, AIDA, SLC6A6, DNAJB11, YDJC, KRTAP6-3, MUC3A, PCDHGA4, NDUFA12, FSCN2,
HSPD1, SERPINH1, MEF2D, NXF3, OR5K3, C2CD4B, KRTAP22-1, KRT71, UQCRC1, LBX2-AS1, ABCB1, NCCRP1, SERHL2, TMEM217, HMX1, FSTL3, GNRH2, PATL2, FOXN1, RAB30, CTRB1, CUBN, RANBP6, SLC22A12, CRIPTO3,
HSP90AB1, KRTAP19-7, NXPE3, APOL4, FXR2, RAB11B, GAS2, EEF1A1P32, SLC25A15, PTGER2, CHMP4C, RHBDD3, GLYAT, COX4I2, LCE1C, ZNF584, ATP5IF1, ADAM33, POLD4, MRPS15, SLC6A13, RRBP1, HLA-L, SALL3, PRLHR,
TFR2, SOX8, STXBP6, SAP30L, ACER2, ADAMTS1, TOMM20L, TPT1, FHIT, HCG22, TCIRG1, VEPH1, OTUD7A, ZBTB7B, OR2G6, MFSD2B, PCYT1A, LINC02907, ACOT12, INO80B, IL6, C5AR1, HOXC11, SPIRE2, TBC1D22A,
LOC100286895, NTMT2, AGAP2-AS1, MTFR1, C15orf62, KRTAP10-8, GPR142, MAGEA12, HLA-K, IFI35, FUNDC1, ZNF805, CLTRN, PRDM10-DT, KLF4, FOXD1
